Signature: Leukemia_Davies03_41genes
Species: Homo sapiens
Database: GeneSigDB
Description: Table 2. Genes differentially expressed between MGUS and MM Values in -fold change are expressed using the MGUS group as the baseline. * Not a human gene nomenclature database symbol.
Tissue: Leukemia
Study organism: Human
Platform: affy_HG-U95Av2
Source paper: PMID 12947006, Table21

Genes (40):
- RRAGD (Ras related GTP binding D)
- ACTN1 (actinin alpha 1)
- TMSB4X (thymosin beta 4 X-linked)
- MTA2 (metastasis associated 1 family member 2)
- PDE6G (phosphodiesterase 6G)
- ITGA8 (integrin subunit alpha 8)
- FCER1G (Fc epsilon receptor Ig)
- PITX3 (paired like homeodomain 3)
- DOK1 (docking protein 1)
- LASP1 (LIM and SH3 protein 1)
- TLR1 (toll like receptor 1)
- MERTK (MER proto-oncogene, tyrosine kinase)
- CTSG (cathepsin G)
- FAT1 (FAT atypical cadherin 1)
- COL11A2 (collagen type XI alpha 2 chain)
- CDK14 (cyclin dependent kinase 14)
- ARHGAP1 (Rho GTPase activating protein 1)
- FRZB (frizzled related protein)
- GLUL (glutamate-ammonia ligase)
- SGCE (sarcoglycan epsilon)
- S100A8 (S100 calcium binding protein A8)
- LILRB1 (leukocyte immunoglobulin like receptor B1)
- MYH9 (myosin heavy chain 9)
- NPC2 (NPC intracellular cholesterol transporter 2)
- MFNG (MFNG O-fucosylpeptide 3-beta-N-acetylglucosaminyltransferase)
- CAP1 (cyclase associated actin cytoskeleton regulatory protein 1)
- CD27 (CD27 molecule)
- RNASE6 (ribonuclease A family member 6)
- RPS6KA4 (ribosomal protein S6 kinase A4)
- LITAF (lipopolysaccharide induced TNF factor)
- DEFA3 (defensin alpha 3)
- MARCKS (myristoylated alanine rich protein kinase C substrate)
- VNN2 (vanin 2)
- UBE2G2 (ubiquitin conjugating enzyme E2 G2)
- PPBP (pro-platelet basic protein)
- VCL (vinculin)
- H2BC12 (H2B clustered histone 12)
- ADD1 (adducin 1)
- LY96 (lymphocyte antigen 96)
- SLC7A7 (solute carrier family 7 member 7)
